potassium ion homeostasis
Arabidopsis thaliana, Gene Ontology annotations

Any process involved in the maintenance of an internal steady state of potassium ions within an organism or cell.

Identifier: GO:0055075
Parent terms: is a monoatomic cation homeostasis; is a inorganic ion homeostasis
Child terms with annotated genes: intracellular potassium ion homeostasis (7)
Aspect: biological process
Evidence codes: IBA biological aspect of ancestor; IDA direct assay; IEA electronic annotation; IEP expression pattern; IGI genetic interaction; IMP mutant phenotype; TAS traceable author statement

Genes annotated directly (11):
- AT3G09470 (Major facilitator superfamily protein): acts upstream of or within, IMP PMID:29899751 | involved in, IEA; IBA
- CBL2 (calcineurin B-like protein 2): acts upstream of or within, IMP PMID:23109687
- CBL3 (calcineurin B-like 3): acts upstream of or within, IMP PMID:23109687
- CIPK9 (CBL-interacting protein kinase 9): acts upstream of or within, IMP PMID:23109687
- GSO1 (Leucine-rich repeat transmembrane protein kinase): involved in, IMP PMID:25233277
- NHX1 (Na+/H+ exchanger 1): acts upstream of or within, IGI with NHX2 PMID:22438021
- NHX2 (sodium hydrogen exchanger 2): acts upstream of or within, IGI with NHX1 PMID:22438021
- NHX3 (Na+/H+ (sodium hydrogen) exchanger 3): acts upstream of or within, IMP PMID:20573049
- NRT1.5 (nitrate transporter 1.5): acts upstream of or within, IDA PMID:26508776; IEP PMID:26508776; IGI with SKOR PMID:26508776; IMP PMID:26508776
- SKD1 (AAA-type ATPase family protein): involved in, TAS PMID:23580756
- SKOR (STELAR K+ outward rectifier): acts upstream of or within, IGI with NRT1.5 PMID:26508776; IMP PMID:26508776

Further genes annotated to more specific terms (7):
ABCC5 AT1G78310 CHX20 CIPK25 GLUR2 KCO1 SOS3
